Gene list: TRHDE
Species: Homo sapiens
Database: Enrichr library BioPlex 2017
Set type: proteins that physically interact with the named protein or belong to its complex
Resource: http://bioplex.hms.harvard.edu/

Genes (12):
MESD CANX DNAJB9 MAN1A2 MUL1 TMTC3 TSPAN3 KIRREL1 LEMD3 MANEA EMILIN2 FKBP14
